# NACC1

Organism: Homo sapiens
Source: Harmonizome dataset Pathway Commons Protein-Protein Interactions
Set type: interacting protein
Association: protein-protein associations from low-throughput or high-throughput protein-protein interaction data
Measurement: association by data aggregation

nucleus accumbens associated 1, BEN and BTB (POZ) domain containing. This gene encodes a member of the BTB/POZ protein family. BTB/POZ proteins are involved in several cellular processes including proliferation, apoptosis and transcription regulation. The encoded protein is a transcriptional repressor that plays a role in stem cell self-renewal and pluripotency maintenance. The encoded protein also suppresses transcription of the candidate tumor suppressor Gadd45GIP1, and expression of this gene may play a role in the progression of multiple types of cancer. A pseudogene of this gene is located on the short arm of chromosome 9. [provided by RefSeq, Feb 2012] (NCBI Entrez Gene Database, 112939)

Genes (729):
SMARCA2, BRIX1, RCOR1, SEC23A, TUFM, KPNB1, GOLGB1, ILF2, STAG1, AURKA, SLMAP, RAD18, SETX, PPP2R1A, CKAP5, SMARCE1, WIZ, LENG9, KLHL2, MTA3, NR2C2, RPL3, CPSF4, PHGDH, GTF2I,
FGFR1OP2, YBX3, GATAD2B, MED12, NUDC, FERMT1, KANSL1, PABPC1, HUWE1, EXOC3, CCT7, NELFB, CPSF3, NCAPD2, ATRX, PDLIM7, ARF4, STAT3, RBM10, DDX41, NAT10, SMC4, TPX2, AURKB, POLR1C,
BRD8, HDLBP, ERCC1, PBK, CPNE3, PTBP2, PBRM1, HNRNPAB, UBE2M, UNC45A, RPS25, EIF3I, DDX3X, CNOT10, RXRB, CCT4, EXOC1, RPS13, EPS8L2, TLN1, SF3A3, SF3A1, HIP1R, PRKAG1, PAXIP1,
SPTBN1, ACTB, NF1, ARAP1, CSE1L, EIF2S1, FKBP15, SRRM1, TUBGCP2, SNRPB2, SMARCAD1, GATAD2A, SIN3A, COPA, POLE, BCLAF1, TUBB, DEPDC7, SHOC2, NSF, TAF12, KIF2C, CDC23, CHD7, UCHL5,
FASN, KMT2D, SEC23B, AFG2B, RFX1, TRAP1, PRPF3, PNN, AKAP8, SHC1, UBE2S, TUBGCP4, CPSF1, CCT2, SNX12, ZNF638, SUPT16H, THRAP3, CTTN, RPL12, POLR2E, DDX47, TUBB1, KIF4A, EXOC5,
KDM1A, NR2F2, SYMPK, SYNCRIP, DDX19B, DOCK2, EEF1A1, SRP68, HSP90B1, TRUB1, RFC3, IPO7, ELF2, SRP72, BUB1, PELP1, KPNA2, PSMC4, ZBTB14, TAOK1, API5, PSMD1, PSMD12, TCP1, RBMX,
EIF3H, UBC, RUVBL1, PRPF40A, ANAPC2, BUB3, ARCN1, SNRPE, KTI12, SF3B4, PRP4K, U2AF1, NPM1, MPP2, SNW1, NUP155, KPNA4, PUF60, CNOT1, HNRNPM, U2AF2, LAS1L, NUF2, PUM1, STRIP1,
PLRG1, DHX15, RPL19, ERAL1, EPB41L3, RPL36, SRSF4, PDCD6IP, DOCK1, DDX19A, RPL7A, HIC2, BCOR, XPO6, TBL1XR1, EEFSEC, EIF5B, ZBTB7C, CCT8, SF3B3, CDK1, CPSF2, WRNIP1, PICALM, CDC16,
SNRNP70, FEN1, HNRNPA0, MTA2, DYNC1LI1, UMPS, HSPA12A, TAF5L, PARVB, INTS12, TAF15, EIF2D, HNRNPD, FYTTD1, CSK, ACTR1A, NUCLEOLIN, MOB4, THOC1, TUBA4A, RBM14, KPNA1, RACGAP1, INTS3, RPS3,
USP24, LMO7, LRRC1, SNRNP200, CDC73, PTBP3, NCOR1, HNRNPA2B1, DDX23, GTF3C1, EIF2B4, BCAS2, CCNB1, CTNND1, NFIC, UPF1, PPFIA1, RPS6KB2, METTL13, DYNC1H1, YY1, EIF3G, DOCK5, SMARCC2, MORF4L1,
EXOSC6, SART1, ATR, ABCF3, HDAC4, BAZ1A, DMAP1, EXOC4, LMNA, WAPL, MAD1L1, CNOT3, SREK1, BRD7, MAGEE2, PLK1, DSP, GTF3C4, EIF4G2, HIRA, ARGLU1, PCBP1, MYH9, EIF3B, THAP1,
SENP3, PSMC5, MELK, GNAS, SPTAN1, NR2F6, NCOR2, UBE2Q1, PCNT, AP3B1, SNRNP40, SMARCB1, CPSF7, YEATS4, INTS6, CAND1, ADNP, PLEC, SMARCC1, RAD50, CLINT1, G3BP2, YLPM1, BZW1, HDAC3,
CTNNB1, NCAPH, RBM4, RBBP4, PRKDC, RPL4, SPEN, CCT5, TLN2, EHMT1, RUVBL2, ACTR2, MAP2K3, ARHGEF1, EXOSC10, PRCC, SMC1A, GNB3, EIF3E, HNRNPA3, PRPF6, EIF2S3, LRRC47, NUP37, HNRNPH1,
CTTNBP2NL, CDK3, DDX39A, AFG2A, TRIP13, HNRNPR, CNOT12, HBS1L, SUMO2, MAP2K2, PCF11, ERCC6L, MLH1, RPL13, NUDT21, BID, ENAH, KIAA1671, POLR2A, ROCK2, COPS6, DIAPH3, RFC2, MYO15B, TRMT1L,
MAGED2, EIF4A1, TRIM21, TANC2, CLASP1, NELFCD, CCNT1, CDC5L, NOLC1, SNX2, TMOD3, LRRC40, RPL23A, KPNA3, MYBBP1A, VPS36, PPP1CA, ELAVL1, ENC1, PSMC2, MED16, DNM1L, KIF21A, SMARCD1, SND1,
DDX1, YWHAE, VPS51, EBNA1BP2, ELP1, MARK2, GCN1, PAK4, HSP90AB1, ANXA7, EPPK1, MVP, RFX5, SSUH2, STRN3, MATR3, EFTUD2, HELLS, RALY, GTPBP1, TARDBP, CUL3, PSMC1, SEC24C, OLA1,
KIFBP, TTK, ECT2, PARVA, ARFIP1, CTNNA1, RIOK1, SEPTIN9, TUBB3, SNRPD3, ARFGEF2, SRSF1, DIAPH1, SRP54, MED4, SF3B2, PSMC3, VPS33A, INTS1, FAF1, GTF3C2, MSH6, PSMD13, EWSR1, DDX21,
SRSF7, TUBB4B, PSMD3, EDC4, CDKN2AIP, VRK1, DDX6, GMPS, MAP2K7, USO1, XPO5, BLM, IK, MAP7, KIF11, CUL4A, TWF1, SNRPA, ACTL6A, SUGT1, OXSR1, HNRNPK, UBL4A, CAPZA1, VASP,
SMARCA5, CHD1L, EIF4A2, COPS3, CHERP, SEC31B, RAVER1, PELO, VPS33B, STAG2, SMN2, NDC80, CHD3, TRRAP, MAP2K4, SRSF3, PABPN1, PSMD11, FANCD2, HSPA6, DDX17, SRRM2, EIF4A3, SRSF11, RANGAP1,
TNFAIP2, PKN2, CWC15, ARF5, PSTPIP2, RPL31, AHNAK, FUS, SNUPN, PIK3R4, DDX42, SF3B1, GTF3C5, DNAJC13, RNF130, HSPA8, MBD3, ILF3, LIMS1, SCYL2, FUBP1, BUB1B, INTS13, NCAPG, SQSTM1,
ATM, RPL24, RBM15, CAPG, EXOC2, ACIN1, ANLN, DYNC1LI2, POGZ, LUC7L2, SNRPD1, RPS14, CDK9, CDK12, PARP1, CLP1, SEH1L, XRN2, MED12L, ITPK1, RBBP5, LRWD1, UBN1, STRN4, ZNF326,
RBM17, BRD4, HLTF, PSMC6, CUL1, GTF3C3, RIF1, ILK, XRCC6, RBM45, BTAF1, DTYMK, ARHGEF2, KNL1, DHX9, EXOC7, POLR3E, AP1B1, BCL6, PAK1, COPB2, ANAPC1, NUP93, PFKP, GAPDH,
FHOD1, GNA14, MLKL, THOC2, DPF2, EHD4, GULP1, SUMO1, HNRNPA1, DNAJA1, CCT3, GEMIN4, WDR33, MSH2, PARP4, CDC20, RPS19, GSPT1, WDR18, BZW2, RFC4, RNF17, RPS6KA4, STRN, DNM2,
ZC3HC1, RPLP0, PURA, NUP107, GTPBP4, TIAL1, EIF2S2, SUPV3L1, PFKM, POLR3D, PSMD2, BABAM1, DOCK8, ETF1, CSTF3, HSPB1, FIP1L1, CHD8, SFPQ, PRPF19, HDAC2, PPP2R1B, RNF32-DT, CARD10, HNRNPC,
PARVG, LDLRAP1, NFKB2, DHX8, SRP19, PUM2, COPG1, SMC2, SHROOM3, MDN1, PRKN, ORC2, PKP3, FANCI, SCAF8, NBN, SRSF6, CHEK1, WDR5, TUBGCP3, GEMIN6, CHD4, STAB1, RPS18, UBE2N,
IQGAP1, IPO9, AQR, SRSF2, DCTN1, RBBP7, CCT6A, U2SURP, RPL8, TRIM28, VIM, CDC27, FMNL1, PSMD7, HSPA5, SMC3, TSG101, RPL22, GPS2, GSDME, TNPO1, UPF2, RBM7, MTREX, MACF1,
POLD1, SNRPA1, PRPF8, HSPD1, DIDO1, TUBG1, NUP153, STK24, TUBA1C, BCL7C, SIKE1, ORC3, TPR, NONO, YTHDC2, DDX46, UBA5, BRD2, ARID1A, MORF4L2, APBB1IP, ANXA11, RBM39, RTCB, SMCHD1,
HAUS7, ZBTB6, SNAPC4, SRSF5, KHDRBS1, ETV6, HSP90AA1, RFC5, DDB1, HDAC1, APC, DDX39B, IPO5, DRG1, COPG2, TAF9, EIF3L, HTATSF1, EHD1, USP10, RING1, PCBP2, ANAPC7, PPM1D, RAE1,
TOX4, RANBP2, USP48, NIPBL, TUBA3E, PWP1, DDX5, KIF27, SF3A2, SFI1, HNRNPF, NIBAN2, TRIP12, USP39, INTS8, RAD21, HNRNPU, TMPO, DCTN2, COPS5, SEPTIN7, NRG1, MRE11, COPB1, PTBP1,
SCRIB, ABCF1, NSUN5, RNF2

Link: http://www.ncbi.nlm.nih.gov/gene/112939
